# Etodolac Action Pathway

Organism: Mus musculus
Source: PathWhiz, Enrichment Map gene sets
Note: members projected from human orthologs

Genes (28):
- Akr1c18 (aldo-keto reductase family 1, member C18)
- Alox12 (arachidonate 12-lipoxygenase)
- Alox12b (arachidonate 12-lipoxygenase, 12R type)
- Alox15 (arachidonate 15-lipoxygenase)
- Alox5 (arachidonate 5-lipoxygenase)
- Alox8 (arachidonate 8-lipoxygenase)
- Cbr1 (carbonyl reductase 1)
- Cyp2b10 (cytochrome P450, family 2, subfamily b, polypeptide 10)
- Cyp2c65 (cytochrome P450, family 2, subfamily c, polypeptide 65)
- Cyp2e1 (cytochrome P450, family 2, subfamily e, polypeptide 1)
- Cyp2j6 (cytochrome P450, family 2, subfamily j, polypeptide 6)
- Cyp2u1 (cytochrome P450, family 2, subfamily u, polypeptide 1)
- Cyp4a32 (cytochrome P450, family 4, subfamily a, polypeptide 32)
- Cyp4f15 (cytochrome P450, family 4, subfamily f, polypeptide 15)
- Cyp4f17 (cytochrome P450, family 4, subfamily f, polypeptide 17)
- Cyp4f18 (cytochrome P450, family 4, subfamily f, polypeptide 18)
- Ephx2 (epoxide hydrolase 2, cytoplasmic)
- Ggt1 (gamma-glutamyltransferase 1)
- Gpx1 (glutathione peroxidase 1)
- Lta4h (leukotriene A4 hydrolase)
- Ltc4s (leukotriene C4 synthase)
- Prxl2b (peroxiredoxin like 2B)
- Ptgds (prostaglandin D2 synthase (brain))
- Ptges (prostaglandin E synthase)
- Ptgis (prostaglandin I2 (prostacyclin) synthase)
- Ptgs1 (prostaglandin-endoperoxide synthase 1)
- Ptgs2 (prostaglandin-endoperoxide synthase 2)
- Tbxas1 (thromboxane A synthase 1, platelet)

Identifier: PW000129
